# EBV lytic cycle inducer-1

Organism: Homo sapiens
Source: Probes & Drugs

Targets (7):
- AGTR1 (angiotensin II receptor type 1): biochemical pActivity 5.45
- FBXO3 (F-box protein 3): biochemical pActivity 4.5
- OPRK1 (opioid receptor kappa 1): biochemical pActivity 5.74
- PDLIM7 (PDZ and LIM domain 7): cellular pActivity 5.77
- RORC (RAR related orphan receptor C): biochemical pActivity 7.28
- RPL19A: biochemical pActivity 4.68
- SKA: biochemical pActivity 6.13
